# fructose-1-phosphate aldolase activity

Organism: Macaca mulatta
Source: Gene Ontology annotations
Aspect: molecular function
Evidence codes: IBA biological aspect of ancestor; IEA electronic annotation

Catalysis of the reaction: beta-D-fructose-1-phosphate = D-glyceraldehyde + dihydroxyacetone phosphate.

Genes annotated directly (1):
- ALDOB (aldolase, fructose-bisphosphate B): enables, IBA; IEA

Identifier: GO:0061609
Parent terms: is a aldehyde-lyase activity
